# hsa-miR-1276

Organism: Homo sapiens
Source: Harmonizome dataset TargetScan Predicted Nonconserved microRNA Targets
Set type: microRNA
Association: target gene-microRNA associations predicted using nonconserved miRNA seed sequences
Measurement: association by computational motif search

microRNA 1276. microRNAs (miRNAs) are short (20-24 nt) non-coding RNAs that are involved in post-transcriptional regulation of gene expression in multicellular organisms by affecting both the stability and translation of mRNAs. miRNAs are transcribed by RNA polymerase II as part of capped and polyadenylated primary transcripts (pri-miRNAs) that can be either protein-coding or non-coding. The primary transcript is cleaved by the Drosha ribonuclease III enzyme to produce an approximately 70-nt stem-loop precursor miRNA (pre-miRNA), which is further cleaved by the cytoplasmic Dicer ribonuclease to generate the mature miRNA and antisense miRNA star (miRNA*) products. The mature miRNA is incorporated into a RNA-induced silencing complex (RISC), which recognizes target mRNAs through imperfect base pairing with the miRNA and most commonly results in translational inhibition or destabilization of the target mRNA. The RefSeq represents the predicted microRNA stem-loop. [provided by RefSeq, Sep 2009] (NCBI Entrez Gene Database, 100302121)

Genes (532):
BEND7, RPS6KB1, ARFGEF1, BNIP2, BRD1, ARHGEF7, SYCP3, FOXO1, MAGEC2, GRM6, EDEM1, NUMBL, FANCC, OC90, BMP2K, PARG, SLC25A40, SOD2, ZNF28, HYLS1, AARSD1, ROPN1L, RAB11FIP5, CCDC190, COPS5,
DROSHA, ZNF354C, CHDH, NARS1, GXYLT1, N4BP2L1, ATXN7L2, TMEM254, ABCA5, KCNK2, HSPBP1, LAMP2, PIK3CG, NXPH2, SMG9, SLC25A17, GABRB1, ATAD1, ITM2A, ZRANB3, TFEC, LYRM4, CCDC91, ANGEL2, TMPRSS11A,
PKHD1L1, LDLRAD3, PIP4K2C, OSTM1, GPR65, ELMOD2, BMP2, WDR64, SLC25A32, ANKH, MB21D2, NR4A3, SLC1A2, FAM229B, GET1, ACAT1, IFT56, POGLUT3, NCAPD2, CCDC62, ITGB3BP, C2orf42, CCDC60, OAS2, RSKR,
BRD9, ZNF430, DIPK2B, RGPD1, ENTHD1, COL10A1, LMNB1, GEMIN8, APLP1, TRPC6, CDCP2, PPIP5K2, ATG14, COCH, COL4A2, MPV17, TTL, FEM1C, ANAPC13, ABRAXAS2, ORAI2, ZKSCAN8, ZFYVE16, CXCR3, CALU,
TYW5, MARS2, MMGT1, MIP, DUOX2, TBC1D14, USP10, ITCH, ZNF516, PROSER2, SPIN1, KCNV2, CDC27, HCFC2, TP53RK, ZNF668, ZC2HC1C, RRAS2, MRPL17, EOGT, KRT6C, CLDN22, NPHP3, KIF14, CNTN4,
CNEP1R1, FAM76B, INTS2, HCRTR2, CCL3, SLC39A10, SSMEM1, NUDT9, RBP3, SYT16, HIF1A, BMERB1, PLS1, SNX16, CHMP5, OMD, PCLO, SDE2, MTFMT, NIN, POLR2C, OLA1, RHOBTB2, CHMP2B, TFAP2C,
DCDC1, FRMD6, ZNF585B, ENDOV, BDH2, CTNNB1, ILDR1, NWD2, TXK, MASP2, ZNF44, IQCH, CCSAP, PSTPIP2, RIMKLA, SNRPE, SLC16A7, ZBTB22, ZNF57, CASP7, DNHD1, F2RL2, ZNF695, ALDH7A1, WNK1,
VTA1, CXCL10, SIRT1, CLCA2, EIF5, TRAPPC13, NOL11, IFT27, CARF, DCLK2, FN1, SGTB, RYR2, RNF7, LARP1, ADAMTS14, VANGL2, BPNT1, CADM2, RGPD6, SYNGR1, KIAA0319, SLC39A1, ZNF41, CATSPERT,
IL18R1, RGPD8, ZNF267, F8, FNBP4, PROSER3, NLRP1, ZNF853, COLEC10, HS3ST1, MAP7D3, SLC41A2, CLN5, ARFIP1, TCF24, DSC3, ADPRH, ATP2B1, CALML4, BUB3, MTSS1, LPXN, HFM1, ABHD3, SEPTIN2,
OTOGL, NUP210, NCKAP5, KCNS2, B3GALT1, ERCC4, CDRT4, PCNA, ZNF529, PHF12, JCHAIN, TMEM245, ST8SIA3, ING3, WT1, NCOA4, MUL1, STIL, CEP120, RNF183, PPDPFL, NPL, BLOC1S5, FRG2C, DDX55,
S1PR1, KBTBD6, NKX3-1, HYCC2, SMURF2, GSTM5, RTN4R, MLANA, TTLL1, MYO3A, PGRMC1, SMC2, NEU4, TRMT6, CD1E, FUCA2, CCRL2, CA13, NOL9, TCHH, CSF1, SUMO1, CRH, BCL2, RHBDD2,
SHISA9, TET2, RB1, PAPSS2, PLA1A, PLD6, IL20RA, SLC25A21, TSPEAR, EMC8, AIDA, GLYATL3, CNOT1, WDFY2, NFX1, LCE2A, CALHM2, TET1, GSTCD, SDAD1, PAPLN, RNF220, VKORC1, MAPDA, DPYD,
TMEM236, CASP8, COL4A6, USP28, TTYH2, UTP11, LRRTM4, KRTAP24-1, THPO, IGFBP3, ABITRAM, DHDDS, CHODL, PSMA1, LDHAL6B, TESMIN, C10orf62, SPOCK1, BMP7, SLC66A3, TRAM1, ZC4H2, PRDM10, TAF1A, ASXL1,
S1PR3, ARHGEF12, ZC3H11D, TERF2, TFRC, MRPL35, SNX3, COTL1, ATP2B2, CHIC2, VNN1, THOC3, STAC, IRF4, CBR4, IP6K1, MFN2, MAN1A2, KIF2B, KY, SLC17A3, ST6GALNAC5, NETO1, SNRNP48, SLC25A30,
BAX, DNAJC27, ABCC5, STK38L, KBTBD4, IL33R, PACC1, EGF, ITSN1, DMC1, CENPA, NIPAL2, BBS10, CEP44, COLGALT2, OR12D3, KMT2E, RBM24, PLA2G10, KIF21A, YTHDF3, PABPN1L, SLC25A24, EIF5B, MAP4K3,
LRRK2, ADAMTSL3, PISD, GRAMD1C, SIX1, ENO4, RTKN2, HARS2, ZBTB18, FXN, MAP1LC3B, C8orf34, IQUB, GINS3, NKAIN3, C3orf70, PPP1R21, E2F7, RASSF6, SGMS2, ST8SIA5, NRG1, HMGA2, PRDX6, MROH1,
KCNJ15, PATE2, ASB15, CPNE3, TRIM45, ARMCX6, POLR3GL, CARHSP1, CXorf38, BMP3, PRAMEF8, LYSMD1, CAPNS2, ZBED4, PABPC5, ZNF772, NUB1, ATRNL1, HLA-DPB1, HEXIM2, STRBP, ZNF562, UBE2Q2, PRR12, SERTM1,
YME1L1, RUNX2, SMCO1, HSDL2, NT5E, GRM7, EPPIN, KIRREL3, FAM204A, KLHL13, NCAM1, SLC46A3, HS3ST5, GRIN2B, ZNF92, ANOS1, COQ8A, ATP11C, ZDHHC3, SCEL, LURAP1, RNF4, ZPR1, APCS, PER3,
IFIT5, LCE5A, ZFP57, GPM6B, SOSTDC1, CLDN11, SLC11A2, MTHFS, ZBTB21, HACD2, SGO2, MON2, MAGI1, GCC1, AFTPH, LOC100507462, ST20-MTHFS, SMG7, SFT2D3, CHRNB2, LRP8, POLRMT, CCL16, BRPF3, TSHR,
FCHO2, ACAP2, AKT2, RABGAP1, POU2AF2, PXN, RNF149, UBQLN1, BTK, PLIN1, NETO2, PAIP2B, IFNA8, CD33, RHOA, ENDOD1, NDC1, LATS1, CCNL2, SMURF1, PENK, MIER1, KCTD15, CEACAM4, CX3CR1,
NSL1, PARD6G, TREML4, ERICH3, SERPINB8, RORA, TMEM144, CLDN12, THUMPD3, AFDN, TOX3, LAIR1, RDH10, AHCTF1, GABRA6, HNRNPK, ERMAP, SEMA3D, SCNN1G, CFAP77, ZSCAN25, TMEM267, TBC1D8B, ARL6IP1, MLLT10,
GAN, AIMP2, DYNC2I1, ZNF540, FCRL1, TPM3, CYB5B

Link: http://www.targetscan.org/cgi-bin/targetscan/vert_70/targetscan.cgi?mirg=hsa-miR-1276
